Gene list: Darier disease
Species: Homo sapiens
Database: Enrichr library Rare Diseases AutoRIF Gene Lists
Set type: genes associated with a disease
Resource: https://amp.pharm.mssm.edu/geneshot/

Genes (116):
CFP, DCN, RYR3, CD44, ATP2A3, CUX2, ABCA12, PAX6, MAL, POGLUT1, FGFR2, POFUT1, NEB, PTGER4, AGA, CAST, ADAM17, CD1A, TLR9, INS, CTNNB1, ITPR1, DSG3, PTGS2, ATP2A1,
KRT5, PPP1CC, SRI, PRX, SP3, ALDH2, ABCC9, POR, LRP1, PMCH, TLR3, CAD, MSN, STS, TYR, STAR, TRPV3, BGN, CA2, REN, BRAF, CD34, INA, TG, HLA-A,
PTPN11, EGFR, DSP, MBTPS2, BAX, BCR, BAD, MCC, GJB3, KRT7, CD72, TARS1, FLG, ITPA, SCT, KRT9, RPL6, PDHA1, ANG, PIP, PAH, MOS, SP1, CSTA, IL3RA,
CRP, CASP12, ATP2A2, TRPC1, TTPA, RYR1, COIL, AIDA, C3, IFNG, SRM, CDKN1A, DSC3, ORAI1, MIF, EBP, TNF, TRPC3, PALM, SOS1, BCL2L1, KRT1, HP, MKI67, LIF,
CD4, P2RY2, STIM1, ITCH, LEPR, BOLL, HAX1, LAT, SPHK1, BTG1, ATP2C2, ATP2C1, RYR2, RAN, P2RX7, ATP2B2
